Organism: Homo sapiens
Source: Harmonizome dataset GO Biological Process Annotations 2025
Set type: biological process
Association: gene-biological process associations from curated gene annotations
Measurement: association by literature curation

Genes (8):
- S100A9 (S100 calcium binding protein A9)
- BMP7 (bone morphogenetic protein 7)
- RAC2 (Rac family small GTPase 2)
- IL1B (interleukin 1 beta)
- S100A8 (S100 calcium binding protein A8)
- SEMA4D (semaphorin 4D)
- JAM2 (junctional adhesion molecule 2)
- CD44 (CD44 molecule (IN blood group))

Gene list: leukocyte aggregation
The adhesion of one leukocyte to one or more other leukocytes via adhesion molecules. (Gene Ontology, GO_0070486)
Link: http://amigo.geneontology.org/amigo/term/GO:0070486
